Organism: Gallus gallus
Source: Gene Ontology annotations
Aspect: biological process
Evidence codes: IEA electronic annotation

Genes annotated directly (2):
- ITGB1BP1 (integrin subunit beta 1 binding protein 1): involved in, IEA
- PTPRC (protein tyrosine phosphatase, receptor type C): involved in, IEA

GO term: negative regulation of cell adhesion involved in substrate-bound cell migration
The disassembly of adhesions at the front and rear of a migrating cell. At the leading edge, adhesion disassembly accompanies the formation of new protrusions; at the cell rear, it promotes tail retraction.
Identifier: GO:0006933
Synonyms: substrate-bound cell migration, cell release from substrate
Parent terms: is a negative regulation of cell adhesion; part of substrate-dependent cell migration
